histone H4K12 methyltransferase activity
Drosophila melanogaster, Gene Ontology annotations

Catalysis of the reaction: S-adenosyl-L-methionine + histone H4 L-lysine (position 12) = S-adenosyl-L-homocysteine + histone H4 N6-methyl-L-lysine (position 12). This reaction is the addition of a methyl group to the lysine residue at position 12 of the histone H4 protein.

Identifier: GO:0140984
Synonyms: histone H4 lysine 12-specific methyltransferase activity; histone H4K12 methylation; histone lysine N-methyltransferase activity (H4-K12 specific); histone methylase activity (H4-K12 specific); histone methyltransferase activity (H4-K12 specific); histone-H4K12 methyltransferase activity
Parent terms: is a protein-lysine N-methyltransferase activity; is a histone H4 methyltransferase activity
Aspect: molecular function
Evidence codes: ISS sequence or structural similarity

Genes annotated directly (1):
- HemK2 (HemK methyltransferase 2): enables, ISS
